Organism: Xenopus tropicalis
Source: Gene Ontology annotations
Aspect: molecular function
Evidence codes: IBA biological aspect of ancestor

Genes annotated directly (1):
- pc: enables, IBA

GO term: pyruvate carboxylase activity
Catalysis of the reaction: ATP + bicarbonate + pyruvate = ADP + 2 H+ + oxaloacetate + phosphate.
Identifier: GO:0004736
Parent terms: is a ligase activity, forming carbon-carbon bonds
